Organism: Mus musculus
Source: miEAA, miRPathDB GO Biological process mature

microRNAs (5):
- mmu-miR-151-5p
- mmu-miR-1936
- mmu-miR-3074-2-3p
- mmu-miR-5110
- mmu-miR-697

microRNA set: regulation of acyl-CoA biosynthetic process
